Organism: Danio rerio
Source: FishEnrichr library GO Biological Process 2018
Set type: genes annotated to a Gene Ontology biological process

Genes (11):
si:ch211-125a15, impact, nim1ka, sik2b, cpeb4a, rrp8, nuak2, prkaa1, sik2a, si:ch211-22d5, sik1

Gene set: cellular response to glucose starvation (GO:0042149)
